Organism: Homo sapiens
Source: Harmonizome dataset GO Biological Process Annotations 2023
Set type: biological process
Association: gene-biological process associations from curated gene annotations
Measurement: association by literature curation

Genes (14):
- NTRK3 (neurotrophic receptor tyrosine kinase 3)
- NTRK1 (neurotrophic receptor tyrosine kinase 1)
- STMN2 (stathmin 2)
- MAGI2 (membrane associated guanylate kinase, WW and PDZ domain containing 2)
- RAPGEF1 (Rap guanine nucleotide exchange factor 1)
- AKT1 (AKT serine/threonine kinase 1)
- CIB1 (calcium and integrin binding 1)
- EHD1 (EH domain containing 1)
- ACAP2 (ArfGAP with coiled-coil, ankyrin repeat and PH domains 2)
- MAPT (microtubule associated protein tau)
- RAP1A (RAP1A, member of RAS oncogene family)
- RAB35 (RAB35, member RAS oncogene family)
- RAPGEF2 (Rap guanine nucleotide exchange factor 2)
- KIDINS220 (kinase D interacting substrate 220)

Gene set: response to nerve growth factor
A process that results in a change in state or activity of a cell or an organism (in terms of movement, secretion, enzyme production, gene expression, etc.) as a result of a nerve growth factor stimulus. (Gene Ontology, GO_1990089)
Link: http://amigo.geneontology.org/amigo/term/GO_1990089
